# embryonic organ development

Organism: Homo sapiens
Source: Harmonizome dataset GO Biological Process Annotations 2015
Set type: biological process

Development, taking place during the embryonic phase, of a tissue or tissues that work together to perform a specific function or functions. Development pertains to the process whose specific outcome is the progression of a structure over time, from its formation to the mature structure. Organs are commonly observed as visibly distinct structures, but may also exist as loosely associated clusters of cells that work together to perform a specific function or functions. (Gene Ontology, GO_0048568)

Genes (115):
- ADA (adenosine deaminase)
- AKT1 (AKT serine/threonine kinase 1)
- ALDH1A2 (aldehyde dehydrogenase 1 family member A2)
- ARNT (aryl hydrocarbon receptor nuclear translocator)
- BMPR1A (bone morphogenetic protein receptor type 1A)
- BPTF (bromodomain PHD finger transcription factor)
- CCN1 (cellular communication network factor 1)
- CEBPA (CCAAT enhancer binding protein alpha)
- CEBPB (CCAAT enhancer binding protein beta)
- COBL (cordon-bleu WH2 repeat protein)
- COL2A1 (collagen type II alpha 1 chain)
- CSF2 (colony stimulating factor 2)
- CXCL8 (C-X-C motif chemokine ligand 8)
- EGFR (epidermal growth factor receptor)
- EPAS1 (endothelial PAS domain protein 1)
- EPN1 (epsin 1)
- EPN2 (epsin 2)
- ERCC1 (ERCC excision repair 1, endonuclease non-catalytic subunit)
- ESRRB (estrogen related receptor beta)
- ESX1 (ESX homeobox 1)
- FBXW8 (F-box and WD repeat domain containing 8)
- FGF10 (fibroblast growth factor 10)
- FGF9 (fibroblast growth factor 9)
- FGFR2 (fibroblast growth factor receptor 2)
- FLT3LG (fms related receptor tyrosine kinase 3 ligand)
- FOXD3 (forkhead box D3)
- FOXF2 (forkhead box F2)
- FZD5 (frizzled class receptor 5)
- GATA1 (GATA binding protein 1)
- GATA2 (GATA binding protein 2)
- GATA3 (GATA binding protein 3)
- GDF3 (growth differentiation factor 3)
- GLI2 (GLI family zinc finger 2)
- GLI3 (GLI family zinc finger 3)
- HES1 (hes family bHLH transcription factor 1)
- HEY1 (hes related family bHLH transcription factor with YRPW motif 1)
- HEY2 (hes related family bHLH transcription factor with YRPW motif 2)
- HIF1A (hypoxia inducible factor 1 subunit alpha)
- HS6ST1 (heparan sulfate 6-O-sulfotransferase 1)
- HSF1 (heat shock transcription factor 1)
- ID3 (inhibitor of DNA binding 3)
- IFT54 (intraflagellar transport 54)
- IL3 (interleukin 3)
- JUNB (JunB proto-oncogene, AP-1 transcription factor subunit)
- KAT6A (lysine acetyltransferase 6A)
- KDR (kinase insert domain receptor)
- KIT (KIT proto-oncogene, receptor tyrosine kinase)
- KITLG (KIT ligand)
- KLF1 (KLF transcription factor 1)
- KMT2A (lysine methyltransferase 2A)
- LMO2 (LIM domain only 2)
- MAPK1 (mitogen-activated protein kinase 1)
- MED1 (mediator complex subunit 1)
- MRTFB (myocardin related transcription factor B)
- MYB (MYB proto-oncogene, transcription factor)
- NCOA6 (nuclear receptor coactivator 6)
- NES (nestin)
- NFE2 (nuclear factor, erythroid 2)
- NODAL (nodal growth differentiation factor)
- NOTO (notochord homeobox)
- NSDHL (NAD(P) dependent 3-beta-hydroxysteroid dehydrogenase NSDHL)
- OVOL2 (ovo like zinc finger 2)
- PBX1 (PBX homeobox 1)
- PCSK5 (proprotein convertase subtilisin/kexin type 5)
- PDGFA (platelet derived growth factor subunit A)
- PDGFB (platelet derived growth factor subunit B)
- PITX2 (paired like homeodomain 2)
- PKD1 (polycystin 1, transient receptor potential channel interacting)
- PKD2 (polycystin 2, transient receptor potential cation channel)
- PKDCC (protein kinase domain containing, cytoplasmic)
- PLCD1 (phospholipase C delta 1)
- PLCD3 (phospholipase C delta 3)
- PLG (plasminogen)
- PPP1R13L (protein phosphatase 1 regulatory subunit 13 like)
- PTCH1 (patched 1)
- RARA (retinoic acid receptor alpha)
- RARB (retinoic acid receptor beta)
- RARG (retinoic acid receptor gamma)
- RARRES2 (retinoic acid receptor responder 2)
- RBBP6 (RB binding protein 6, ubiquitin ligase)
- RBPJ (recombination signal binding protein for immunoglobulin kappa J region)
- RDH10 (retinol dehydrogenase 10)
- RUNX1 (RUNX family transcription factor 1)
- SALL1 (spalt like transcription factor 1)
- SH2B3 (SH2B adaptor protein 3)
- SLC8A1 (solute carrier family 8 member A1)
- SOX9 (SRY-box transcription factor 9)
- SP1 (Sp1 transcription factor)
- SP2 (Sp2 transcription factor)
- SP3 (Sp3 transcription factor)
- STIL (STIL centriolar assembly protein)
- STK3 (serine/threonine kinase 3)
- STK4 (serine/threonine kinase 4)
- STRA6 (signaling receptor and transporter of retinol STRA6)
- SYF2 (SYF2 pre-mRNA splicing factor)
- TAL1 (TAL bHLH transcription factor 1, erythroid differentiation factor)
- TEAD2 (TEA domain transcription factor 2)
- TFEB (transcription factor EB)
- TGFB2 (transforming growth factor beta 2)
- TGFBR2 (transforming growth factor beta receptor 2)
- THOC5 (THO complex subunit 5)
- TNF (tumor necrosis factor)
- TNRC6C (trinucleotide repeat containing adaptor 6C)
- TP53 (tumor protein p53)
- TPO (thyroid peroxidase)
- TTPA (alpha tocopherol transfer protein)
- TULP3 (TUB like protein 3)
- VPS52 (VPS52 subunit of GARP complex)
- WDR19 (WD repeat domain 19)
- WDR48 (WD repeat domain 48)
- WNT2 (Wnt family member 2)
- WNT7B (Wnt family member 7B)
- YAP1 (Yes1 associated transcriptional regulator)
- ZFPM1 (zinc finger protein, FOG family member 1)
- ZFPM2 (zinc finger protein, FOG family member 2)

Link: http://amigo.geneontology.org/amigo/term/GO:0048568
